# phosphatidylinositol phosphate binding

Organism: Rattus norvegicus
Source: Gene Ontology annotations
Aspect: molecular function
Evidence codes: IBA biological aspect of ancestor; IDA direct assay; IEA electronic annotation; ISO sequence orthology; ISS sequence or structural similarity

Binding to phosphatidylinositol phosphate.

Genes annotated directly (10):
- Ankfy1 (ankyrin repeat and FYVE domain containing 1): enables, IEA; ISO
- Dennd1a (DENN domain containing 1A): enables, ISO
- Fgd2 (FYVE, RhoGEF and PH domain containing 2): enables, ISO
- Gap43 (growth associated protein 43): enables, IDA PMID:17295609; IBA
- Nlrp3 (NLR family, pyrin domain containing 3): enables, ISS; IEA; ISO
- Plcd1 (phospholipase C, delta 1): enables, IEA; ISO
- Plekhn1 (pleckstrin homology domain containing N1): enables, ISO
- Rnf34 (ring finger protein 34): enables, ISS; ISO
- Snx11 (sorting nexin 11): enables, IBA; IEA; ISO
- Wdr45 (WD repeat domain 45): enables, ISS; ISO

Genes annotated directly: enables, IBA (10):
Rubcnl, Snx24, Washc2c, Snx20, Dennd1c, Hip1r, Rubcn, Rcsd1, Snx22, Snx10

Genes annotated directly: enables, IEA (5):
- Arhgap32 (Rho GTPase activating protein 32)
- Phlda2 (pleckstrin homology-like domain, family A, member 2)
- Phlda3 (pleckstrin homology-like domain, family A, member 3)
- Phlda1 (pleckstrin homology-like domain, family A, member 1)
- Snx3 (sorting nexin 3)

Further genes annotated to more specific terms (163):
Acap2, Actn2, Adap1, Adap2, Akt1, Alox15, Amer1, Amer2, Anxa2, Anxa8, Apba1, Apba2, Arap1, Arap2, Arap3, Arfip1, Arfip2, Arhgap9, Asap1, Atg2a, Atg2b, Atp13a2, Avil, Bbs5, Btk,
Cadps, Capg, Cert1, Cgas, Chmp3, Clvs1, Clvs2, Commd1, Cyth3, Dab2, Dab2ip, Dapp1, Defb4, Defb5, Dnm1, Dnm2, Exoc7, Fcho2, Fchsd1, Fchsd2, Fermt2, Flii, Frmpd4, Fundc2, Fzd7,
Gab2, Gbf1, Golph3, Golph3l, Gramd2a, Gsdma, Gsdmc, Gsdmd, Gsdmdl1, Gsdme, Gsn, Hcn1, Hip1, Inppl1, Iqgap1, Iqgap2, Irgm, Jph2, Kcnj1, Kcnj2, Kcnj3, Kcnq1, Kif16b, Krit1, Lancl2,
Ldlrap1, Mapkap1, Mark1, Mbl1, Mbl2, Mtss2, Myo10, Myo1b, Myo1g, Ncf4, Npm1, Nrgn, Obscn, Ogt, Osbp, Osbpl2, Osbpl5, Osbpl8, Pard3, Pfn1, Pfn2, Picalm, Pirt, Pla2g4a, Pla2g4e,
Plcb1, Plcz1, Plek2, Plekha3, Plekha4, Plekha5, Plekha8, Plekhb2, Plekhf1, Rab35, Racgap1, Rag2, Rbsn, Rph3a, Rs1, Rufy4, Sap30l, Scin, Sdcbp, Sdcbp2, Sestd1, Sh3pxd2a, Sh3pxd2b, Snap91, Snx13,
Snx14, Snx18, Snx19, Snx27, Snx4, Snx5, Sting1, Svil, Syt1, Syt10, Syt3, Syt5, Syt7, Syt9, Sytl2, Tecpr1, Tirap, Tom1, Tpcn1, Tpcn2, Trpm3, Ttpa, Tulp1, Twf1, Twf2,
Veph1, Vil1, Vill, Vps13b, Vps36, Wdr45b, Wipi1, Wipi2, Zfyve1, Zfyve16, Zfyve19, Zfyve26, Zfyve28

Identifier: GO:1901981
Parent terms: is a phospholipid binding
Child terms with annotated genes: phosphatidylinositol-4,5-bisphosphate binding (90); phosphatidylinositol-3,4,5-trisphosphate binding (46); phosphatidylinositol-5-phosphate binding (22); phosphatidylinositol-3-phosphate binding (47); phosphatidylinositol-4-phosphate binding (35); phosphatidylinositol-3,5-bisphosphate binding (31)
